Organism: Homo sapiens
Source: Enrichr library BioPlex 2017
Set type: proteins that physically interact with the named protein or belong to its complex
Resource: http://bioplex.hms.harvard.edu/

Genes (83):
ADD2, ANK2, ATP2B2, ATP4A, ATP6V1C1, BIN1, CALB2, CAMK2A, CAMK2B, CAMKV, CDH13, CNTN1, CPE, CRMP1, CYRIB, DCLK1, DCX, DNM1, DNM1L, DPYSL2, DPYSL3, DPYSL5, EDIL3, EPB41L1, GLS,
GNAO1, GNAQ, GNAZ, GNG2, GNG7, GPATCH4, GPD2, GPM6A, GPM6B, GRIA2, H1-5, H2BC13, HBA2, HPCA, HPCAL4, L1CAM, MACROH2A2, MAP1A, MAP1LC3B2, MAP2, MAP2K1, MAPRE3, MAPT, NAPB, NCALD,
NCAM1, NDRG4, NTM, NXF2, PDE2A, PLXNA2, PPAN, PPP3R1, PRKAR2B, RAB3A, RAB3B, RAB5B, RAB6B, RBM4B, RPL13, RSBN1, RUVBL1, SFXN3, SLC12A5, SNAP25, SNAP91, SNCB, SRCIN1, STX1A, STX1B,
STXBP1, SYN1, SYP, SYT1, TRIM2, VSNL1, ZNF324B, ZNHIT3

Set: NUFIP1
